GO term: synaptic vesicle recycling via endosome
Species: Gallus gallus
Database: Gene Ontology annotations
Description: Synaptic vesicle recycling where vesicles endocytosed via clathrin-coated pits re-acidify and refill with neurotransmitters after passing through an endosomal intermediate.
Identifier: GO:0036466
Synonyms: recycling endosome localization within postsynapse
Parent terms: is a synaptic vesicle recycling; is a intracellular transport; part of synaptic vesicle endosomal processing
Child terms with annotated genes: synaptic vesicle budding from endosome (2); clathrin-dependent synaptic vesicle endocytosis (2)
Aspect: biological process
Evidence codes: IBA biological aspect of ancestor

Genes annotated directly (1):
- BLOC1S6 (biogenesis of lysosomal organelles complex 1 subunit 6): involved in, IBA

Further genes annotated to more specific terms (4):
ITSN2 ITSN1 A0A8V0ZNI0 AP3D1
